Curated Gene Ontology annotations of one organism
Evidence codes: ISS sequence or structural similarity

exo-alpha-sialidase activity (molecular function, GO:0004308)
- HN (Hemagglutinin-neuraminidase): enables, ISS

Organism: Human parainfluenza 3 virus (strain TEX/545/80)
